C-8 sterol isomerase activity
Mus musculus, Gene Ontology annotations

Catalysis of the reaction: fecosterol = episterol.

Identifier: GO:0000247
Synonyms: delta-8-delta-7 sterol isomerase activity
Parent terms: is a intramolecular oxidoreductase activity, transposing C=C bonds
Aspect: molecular function
Evidence codes: IBA biological aspect of ancestor; IDA direct assay; IEA electronic annotation; IMP mutant phenotype; ISO sequence orthology

Genes annotated directly (1):
- Ebp (EBP cholestenol delta-isomerase): enables, IMP PMID:10391218; IDA PMID:8798407; IBA; ISO; 1 more
